# serine-type peptidase activity (GO:0008236)

Organism: Drosophila melanogaster
Source: FlyEnrichr library GO Molecular Function 2018
Set type: genes annotated to a Gene Ontology molecular function

Genes (139):
aqrs betaTry CG10041 CG10405 CG10663 CG10764 CG11037 CG11192 CG11529 CG11836 CG11841 CG11842 CG11843 CG11911 CG11912 CG12133 CG12256 CG12951 CG1304 CG13430 CG14227 CG14642 CG14760 CG14780 CG14892
CG14990 CG16710 CG16749 CG16998 CG17234 CG17239 CG17242 CG17475 CG17571 CG1773 CG18478 CG18557 CG18563 CG30031 CG30287 CG30288 CG30289 CG30371 CG30414 CG31219 CG31681 CG32270 CG32271 CG32277 CG32523
CG33127 CG33159 CG33160 CG34129 CG34130 CG34409 CG34458 CG3589 CG3650 CG3795 CG40160 CG4053 CG4613 CG4793 CG4815 CG4927 CG5246 CG5255 CG5390 CG5909 CG6041 CG6048 CG6462 CG6592 CG7142
CG7432 CG7542 CG7829 CG8170 CG8172 CG8299 CG8329 CG8586 CG8738 CG8870 CG9294 CG9673 CG9676 CG9733 CG9737 Corin deltaTry Dip-B ea epsilonTry etaTry Fur1 gd grass Hayan
HtrA2 intr iotaTry Jon25Bii Jon44E Jon65Ai Jon66Cii Jon74E Jon99Cii kappaTry l(2)k05911 lambdaTry Lon modSP MP1 Np Phae1 Phae2 psh rho rho-4 rho-5 Sb Send1 Send2
Ser12 Ser6 Ser7 Ser8 SPH93 sphe spirit teq thetaTry TppII tpr Try29F yip7 zetaTry
